Gene set: PIP2(18:1(11Z)/18:2(9Z,12Z))
Species: Homo sapiens
Database: Harmonizome dataset HMDB Metabolites of Enzymes
Link: http://www.hmdb.ca/metabolites/HMDB10077
Set type: metabolite
Association: protein-metabolite associations by manual literature curation
Measurement: association by literature curation

Genes (80):
- ATP10B (ATPase phospholipid transporting 10B (putative))
- PIGC (phosphatidylinositol glycan anchor biosynthesis class C)
- TPTE2 (transmembrane phosphoinositide 3-phosphatase and tensin homolog 2)
- CAVIN2 (caveolae associated protein 2)
- PLSCR2 (phospholipid scramblase 2)
- PIGV (phosphatidylinositol glycan anchor biosynthesis class V)
- ATP8B3 (ATPase phospholipid transporting 8B3)
- INPP5D (inositol polyphosphate-5-phosphatase D)
- PLCH2 (phospholipase C eta 2)
- PITPNM3 (PITPNM family member 3)
- PLSCR5 (phospholipid scramblase family member 5)
- PIK3CG (phosphatidylinositol-4,5-bisphosphate 3-kinase catalytic subunit gamma)
- PLCB3 (phospholipase C beta 3)
- PITPNC1 (phosphatidylinositol transfer protein cytoplasmic 1)
- PTDSS2 (phosphatidylserine synthase 2)
- PTEN (phosphatase and tensin homolog)
- PTDSS1 (phosphatidylserine synthase 1)
- ATP8B4 (ATPase phospholipid transporting 8B4 (putative))
- ATP8B1 (ATPase phospholipid transporting 8B1)
- PIK3CA (phosphatidylinositol-4,5-bisphosphate 3-kinase catalytic subunit alpha)
- PIGF (phosphatidylinositol glycan anchor biosynthesis class F)
- PLSCR3 (phospholipid scramblase 3)
- ATP9A (ATPase phospholipid transporting 9A)
- ACAP1 (ArfGAP with coiled-coil, ankyrin repeat and PH domains 1)
- PIGL (phosphatidylinositol glycan anchor biosynthesis class L)
- PIGN (phosphatidylinositol glycan anchor biosynthesis class N)
- PLCD1 (phospholipase C delta 1)
- PIK3C3 (phosphatidylinositol 3-kinase catalytic subunit type 3)
- ASAP1 (ArfGAP with SH3 domain, ankyrin repeat and PH domain 1)
- PLCB2 (phospholipase C beta 2)
- ATP11A (ATPase phospholipid transporting 11A)
- PLSCR4 (phospholipid scramblase 4)
- PIGA (phosphatidylinositol glycan anchor biosynthesis class A)
- PIGM (phosphatidylinositol glycan anchor biosynthesis class M)
- PISD (phosphatidylserine decarboxylase)
- PIGY (phosphatidylinositol glycan anchor biosynthesis class Y)
- PITPNA (phosphatidylinositol transfer protein alpha)
- ATP10A (ATPase phospholipid transporting 10A (putative))
- PITPNM1 (phosphatidylinositol transfer protein membrane associated 1)
- PLCXD1 (phosphatidylinositol specific phospholipase C X domain containing 1)
- PLCZ1 (phospholipase C zeta 1)
- PIP4P1 (phosphatidylinositol-4,5-bisphosphate 4-phosphatase 1)
- PLTP (phospholipid transfer protein)
- PIGB (phosphatidylinositol glycan anchor biosynthesis class B)
- PLEKHA8 (pleckstrin homology domain containing A8)
- PLCB4 (phospholipase C beta 4)
- PIGH (phosphatidylinositol glycan anchor biosynthesis class H)
- PLCD3 (phospholipase C delta 3)
- ATP11B (ATPase phospholipid transporting 11B (putative))
- PIGS (phosphatidylinositol glycan anchor biosynthesis class S)
- PLSCR1 (phospholipid scramblase 1)
- PLCG2 (phospholipase C gamma 2)
- PIP4P2 (phosphatidylinositol-4,5-bisphosphate 4-phosphatase 2)
- INPPL1 (inositol polyphosphate phosphatase like 1)
- ATP8A2 (ATPase phospholipid transporting 8A2)
- PLCD4 (phospholipase C delta 4)
- PREX1 (phosphatidylinositol-3,4,5-trisphosphate dependent Rac exchange factor 1)
- PLCB1 (phospholipase C beta 1)
- PLCE1 (phospholipase C epsilon 1)
- PITPNB (phosphatidylinositol transfer protein beta)
- PIGW (phosphatidylinositol glycan anchor biosynthesis class W)
- PITPNM2 (phosphatidylinositol transfer protein membrane associated 2)
- PLCXD3 (phosphatidylinositol specific phospholipase C X domain containing 3)
- PLA1A (phospholipase A1 member A)
- PLCH1 (phospholipase C eta 1)
- PLCG1 (phospholipase C gamma 1)
- ATP10D (ATPase phospholipid transporting 10D (putative))
- PIGG (phosphatidylinositol glycan anchor biosynthesis class G (EMM blood group))
- PIK3CD (phosphatidylinositol-4,5-bisphosphate 3-kinase catalytic subunit delta)
- PLCXD2 (phosphatidylinositol specific phospholipase C X domain containing 2)
- PIGU (phosphatidylinositol glycan anchor biosynthesis class U)
- PIGZ (phosphatidylinositol glycan anchor biosynthesis class Z (Gwada blood group))
- PIK3CB (phosphatidylinositol-4,5-bisphosphate 3-kinase catalytic subunit beta)
- PIGX (phosphatidylinositol glycan anchor biosynthesis class X)
- ATP11C (ATPase phospholipid transporting 11C (ATP11C blood group))
- PIGT (phosphatidylinositol glycan anchor biosynthesis class T)
- PIGO (phosphatidylinositol glycan anchor biosynthesis class O)
- ATP8A1 (ATPase phospholipid transporting 8A1)
- ATP8B2 (ATPase phospholipid transporting 8B2)
- PIGQ (phosphatidylinositol glycan anchor biosynthesis class Q)
